# excinuclease ABC activity

Organism: Pseudomonas aeruginosa PAO1
Source: Gene Ontology annotations
Aspect: molecular function
Evidence codes: IEA electronic annotation

Catalysis of the hydrolysis of ester linkages within deoxyribonucleic acid at sites flanking regions of damaged DNA to which the Uvr ABC excinuclease complexes bind.

Genes annotated directly (3):
- uvrA (excinuclease ABC subunit A): enables, IEA
- uvrB (excinuclease ABC subunit B): enables, IEA
- uvrC (excinuclease ABC subunit C): enables, IEA

Identifier: GO:0009381
Parent terms: is a DNA endonuclease activity; is a hydrolase activity, acting on ester bonds
